# regulation of cell differentiation

Organism: Homo sapiens
Source: Gene Ontology annotations
Aspect: biological process
Further genes annotated only to more specific terms: 1375
Evidence codes: IBA biological aspect of ancestor; IDA direct assay; IEA electronic annotation; IEP expression pattern; IMP mutant phenotype; ISS sequence or structural similarity; NAS non-traceable author statement; TAS traceable author statement

Any process that modulates the frequency, rate or extent of cell differentiation, the process in which relatively unspecialized cells acquire specialized structural and functional features.

Genes annotated directly (18):
- BIRC2 (baculoviral IAP repeat containing 2): involved in, TAS PMID:18414036
- FADS1 (fatty acid desaturase 1): involved in, NAS PMID:10601301
- FES (FES proto-oncogene, tyrosine kinase): involved in, IMP PMID:15302586
- FGFR1 (fibroblast growth factor receptor 1): involved in, TAS PMID:12141425
- HES5 (hes family bHLH transcription factor 5): involved in, ISS
- KLF4 (KLF transcription factor 4): involved in, ISS; IEA
- KLK6 (kallikrein related peptidase 6): involved in, NAS PMID:11668196
- NANOG (Nanog homeobox): involved in, IMP PMID:16501172
- PPP2CA (protein phosphatase 2 catalytic subunit alpha): involved in, NAS PMID:11360189
- PPP2R1A (protein phosphatase 2 scaffold subunit Aalpha): involved in, NAS PMID:11360189
- RAF1 (Raf-1 proto-oncogene, serine/threonine kinase): involved in, TAS PMID:21779496
- SIK1 (salt inducible kinase 1): involved in, ISS; IEA
- SPOCK2 (SPARC (osteonectin), cwcv and kazal like domains proteoglycan 2): involved in, NAS PMID:10386950
- ST7 (suppression of tumorigenicity 7): involved in, NAS PMID:16474848
- TCFL5 (transcription factor like 5): involved in, IEP PMID:9763657
- TFAP2A (transcription factor AP-2 alpha): involved in, IDA PMID:20607706
- TFAP2B (transcription factor AP-2 beta): involved in, IDA PMID:20607706
- TNXB (tenascin XB): involved in, NAS PMID:25793578

Genes annotated directly: involved in, IEA (14):
NOTCH4 PTBP3 FRZB FGFR2 KAT8 PTEN LTBP3 TNR GDNF CCN4 CHD5 ZBTB16 ZNF268 PTK2

Genes annotated directly: involved in, IBA (10):
- BCL6 (BCL6 transcription repressor)
- BCL6B (BCL6B transcription repressor)
- CEBPB (CCAAT enhancer binding protein beta)
- CEBPD (CCAAT enhancer binding protein delta)
- LIF (LIF interleukin 6 family cytokine)
- PLEKHB1 (pleckstrin homology domain containing B1)
- PTBP1 (polypyrimidine tract binding protein 1)
- RUNX1 (RUNX family transcription factor 1)
- RUNX2 (RUNX family transcription factor 2)
- RUNX3 (RUNX family transcription factor 3)

Complexes and other annotated entities (1):
- Tenascin-X complex: involved in, NAS PMID:25793578

Identifier: GO:0045595
Parent terms: is a regulation of developmental process; is a regulation of cellular process
Regulates: regulates cell differentiation
Child terms with annotated genes: regulation of epithelial to mesenchymal transition (118); regulation of macrophage derived foam cell differentiation (35); regulation of epithelial cell differentiation (146); regulation of chondrocyte differentiation (39); negative regulation of cell differentiation (611); positive regulation of cell differentiation (781); regulation of fat cell differentiation (123); regulation of myoblast differentiation (66); regulation of neuron differentiation (120); regulation of osteoblast differentiation (134); regulation of glial cell differentiation (50); regulation of timing of cell differentiation (1); regulation of pigment cell differentiation (3); regulation of muscle cell differentiation (147); regulation of cell development (697); regulation of cell differentiation involved in embryonic placenta development (1); regulation of cardiac endothelial to mesenchymal transition (2); regulation of hematopoietic progenitor cell differentiation (34); regulation of endodermal cell differentiation (5); regulation of transdifferentiation (1); regulation of myofibroblast differentiation (9); regulation of cardiocyte differentiation (33); regulation of mesodermal cell differentiation (6); regulation of metanephric DCT cell differentiation (2); regulation of stem cell differentiation (70); regulation of skeletal muscle cell differentiation (22); regulation of tendon cell differentiation (2); regulation of vasculogenesis (17)
